Organism: Macaca mulatta
Source: Gene Ontology annotations
Aspect: biological process
Evidence codes: IEA electronic annotation

Genes annotated directly (1):
- STX2 (syntaxin 2): involved in, IEA

Further genes annotated to more specific terms (79):
A0A5F7ZUN3 ABCA12 ACTA2 ADAM7 ANKRD55 ATF4 BFSP1 BMP4 BMP5 BMP6 CCDC88C CDH2 CDH5 CDK6 CDSN CLDN3 COL18A1 CUL3 DLL1 DSP EPHA2 EXPH5 EZR F11R F2RL1
FOXJ1 GRHL2 HPSE ICAM1 IFT22 IFT27 IL6ST JAG1 KCTD10 KDF1 LUZP1 MAGI2 MARVELD2 MET MSN MYADM MYO1E NOTCH1 NOTCH2 NPHS1 NPHS2 PAX6 PDE2A3 PDE4D PECAM1
PLEC POF1B PPP1R16B PROX1 PROX2 RAB25 RAP1A RAP1B RAP2C RAPGEF2 RAPGEF3 RDX RFX3 RILPL1 RILPL2 ROBO4 ROS1 SIPA1L3 SIX3 SOX18 SPINT2 SRC TJP1 TJP2 TJP3
TMEM79 TMOD1 VSIG1 YAP1

GO term: epithelial cell development
The process whose specific outcome is the progression of an epithelial cell over time, from its formation to the mature structure. An epithelial cell is a cell usually found in a two-dimensional sheet with a free surface.
Identifier: GO:0002064
Parent terms: is a cell development; part of epithelial cell differentiation
Child terms with annotated genes: endothelial cell development (31); columnar/cuboidal epithelial cell development (4); epithelial cell maturation (3); pancreatic A cell development (1); type B pancreatic cell development (8); keratinocyte development (7); epithelial cell morphogenesis (16); lens fiber cell development (6); glomerular mesangial cell development (2); glomerular epithelial cell development (7)
